Gene list: Palmatine CTD 00000225
Species: Homo sapiens
Database: Enrichr library DSigDB
Set type: genes related to a drug: targets, kinase assay hits, perturbation signatures and literature links
Resource: http://tanlab.ucdenver.edu/DSigDB/DSigDBv1.0/

Genes (17):
- HCRTR1 (hypocretin receptor 1)
- CXCL8 (C-X-C motif chemokine ligand 8)
- H2AX (H2A.X variant histone)
- RAD54L (RAD54 like)
- TDP1 (tyrosyl-DNA phosphodiesterase 1)
- CCL4 (C-C motif chemokine ligand 4)
- CCL2 (C-C motif chemokine ligand 2)
- RAD52 (RAD52 DNA repair protein)
- VEGFA (vascular endothelial growth factor A)
- AHR (aryl hydrocarbon receptor)
- SLC5A7 (solute carrier family 5 member 7)
- CCL5 (C-C motif chemokine ligand 5)
- CCL3 (C-C motif chemokine ligand 3)
- TOP1 (DNA topoisomerase I)
- IL6R (interleukin 6 receptor)
- CYP1A1 (cytochrome P450 family 1 subfamily A member 1)
- BIRC5 (baculoviral IAP repeat containing 5)
